Organism: Homo sapiens
Source: Enrichr library lncHUB lncRNA Co-Expression
Set type: genes whose expression correlates most with the named gene across public RNA-seq samples
Resource: https://amp.pharm.mssm.edu/lnchub/

Genes (100):
ABCC6, ACBD4, ACMSD, ACOT13, ACSM5, AMBP, APOC1, ASPDH, ATOX1, ATP5PD, BLOC1S1, C12orf43, C17orf100, CCDC107, CCL16, CCS, CEMP1, CIDEB, CLYBL, COX17, CPNE8, DDT, DDTL, DECR1, DECR2,
DEPDC7, DHRS4, DHRS4L2, DNAJC17, ETFB, FAH, FAHD1, FTCD, FUOM, GALK1, GAMT, GCHFR, GSTO1, HAAO, HAGH, HINT2, HMGCL, HSCB, HSPB9, HYAL1, IDNK, ISOC2, KLKB1, MGMT, MMAB,
MRPL27, MRPL46, MRPL54, MSRB1, MST1, MTHFS, MVK, NDUFA2, NDUFAF8, NDUFB1, NDUFB8, NQO2, NR1H4, NR1I3, NUDT7, OGFOD2, OXER1, PRADC1, PROC, PXMP2, RARRES2, RBKS, RBP4, RGN, RGS14,
RIDA, SARDH, SAT2, SDSL, SERPINF2, SLC27A5, SLC37A4, SLC66A2, SOD1, ST20-MTHFS, TACO1, TEN1, THPO, TMEM120A, TMEM176A, TMEM176B, TMEM208, TMEM82, UGT1A3, UGT1A5, UPB1, UROD, VKORC1, ZGPAT, ZNHIT1

Gene list: CPNE8-AS1
